GO term: cochlea morphogenesis
Species: Homo sapiens
Database: Gene Ontology annotations
Description: The process in which the cochlea is generated and organized.
Identifier: GO:0090103
Parent terms: is a embryonic morphogenesis; part of inner ear morphogenesis; part of cochlea development
Aspect: biological process
Evidence codes: IEA electronic annotation; IGI genetic interaction; IMP mutant phenotype; ISS sequence or structural similarity

Genes annotated directly (9):
- DCANP1 (dendritic cell associated nuclear protein 1): involved in, IGI with TIFAB, NEUROG1 PMID:23419067
- HOXA1 (homeobox A1): involved in, IMP PMID:16155570
- MYO3B (myosin IIIB): involved in, ISS; IEA
- NECTIN1 (nectin cell adhesion molecule 1): involved in, ISS; IEA
- NECTIN3 (nectin cell adhesion molecule 3): involved in, ISS; IEA
- NEUROG1 (neurogenin 1): involved in, IGI with TIFAB, DCANP1 PMID:23419067
- TBX18 (T-box transcription factor 18): acts upstream of or within, ISS
- TBX2 (T-box transcription factor 2): involved in, IEA
- TIFAB (TIFA inhibitor): involved in, IGI with DCANP1, NEUROG1 PMID:23419067

Genes annotated directly: involved in, ISS (6):
POU3F4 TBX1 MYO3A PAX2 SOX9 HPN
